Organism: Mus musculus
Source: Mouse Genome Informatics, Mammalian Phenotype annotations of single-gene genotypes

Genes whose perturbation gives this phenotype (2):
- Prkg1 (protein kinase, cGMP-dependent, type I): Prkg1<tm1Hfm>/Prkg1<tm1Hfm> PMID:9606187
- Nos1 (nitric oxide synthase 1, neuronal): Nos1<tm1Plh>/Nos1<tm1Plh> PMID:7505721; Nos1<tm1Plh>/Nos1<tm1Plh> PMID:10982771

Phenotype: pyloric sphincter hypertrophy
increase in the bulk size of the thick circular layer of gastric musculature encircling the gastroduodenal junction at the gastric outlet of the stomach, due to cell enlargement or accumulation of fluids
Identifier: MP:0010781
Parent terms: is a abnormal pyloric sphincter morphology
